carbohydrate derivative catabolic process (GO:1901136)
Caenorhabditis elegans, WormEnrichr library Coexpression Predicted GO Biological Process 2018

Set type: genes predicted for the term from their co-expression with genes already linked to it

Genes (199):
C26B9.5, mxl-3, cyp-33C7, catp-3, C04E12.4, qdpr-1, pmt-1, F11F1.1, amt-4, avr-15, col-42, lgc-32, K07E1.1, amt-1, sdha-1, gta-1, Y70G10A.3, ctsa-1.2, gst-42, ech-5, pah-1, F35F10.1, fbl-1, zipt-2.1, cpz-2,
srdh-1, spl-3, bas-1, gtl-1, pmt-2, Y7A5A.1, mlc-1, kin-16, abhd-3.2, cept-1, sulp-2, gpd-2, cdr-2, ace-2, ctl-2, immt-1, gcp-2.1, gpa-12, txt-11, C14H10.3, csq-1, ctsa-2, Y32F6A.4, kcc-1, sma-10,
asb-2, mrp-1, kynu-1, ceh-18, nhr-80, sma-4, daf-12, K08D8.5, C17B7.5, nekl-3, K02F3.2, kmo-1, T16G12.1, abt-4, ttm-2, R02F2.8, cyp-33E1, dhp-1, F56F10.1, elo-5, snf-3, dlk-1, slc-36.2, fozi-1, pcp-4,
gpd-3, pgp-10, cyp-34A8, coq-1, cpr-5, pyk-2, F35C8.5, spl-1, gba-1, R07E3.1, C31H5.6, AC3.5, K12H4.7, ctsa-3.1, asp-2, inx-16, haao-1, cnnm-2, cbl-1, Y105C5A.24, twk-34, cpna-1, oatr-1, dpy-31, aqp-7,
pgp-11, asg-2, hpd-1, nkb-3, tnt-2, aagr-2, vha-6, elo-6, upb-1, old-1, nhx-2, Y16B4A.2, tdo-2, pgp-12, pbo-4, aagr-1, prk-1, nep-2, tmem-135, asp-5, smp-2, F07A11.5, apy-1, catp-5, bcat-1,
hxk-2, acox-1.4, trak-1, vglu-3, gon-1, R08F11.1, dhs-28, elo-2, sulp-7, lin-18, mlt-7, vha-16, R09F10.1, B0395.3, C45E5.1, fbp-1, catp-7, pcp-3, vha-20, acs-1, adt-2, vha-5, nspg-6, fshr-1, pcp-1,
grd-3, R07E3.4, glna-2, strt-10, aex-1, rhr-1, pod-2, zip-3, mgl-2, mans-2, nhx-3, haf-4, got-1.2, acly-1, B0303.11, zipt-2.2, dhcr-24, cyp-33C9, gas-1, mrp-3, sptl-1, mca-2, pgp-3, C18B2.5, prdh-1,
K07E3.4, ldp-1, pcp-2, F19C7.4, itr-1, daf-22, ctsa-1.1, him-4, F32H5.1, Y32F6B.1, srp-6, acl-7, haf-9, Y47G6A.5, kcc-2, dpyd-1, act-5, gsnl-1, C01B10.3, bar-1, msi-1, pat-12, Y38F2AR.12, klf-1
